Organism: Homo sapiens
Source: Harmonizome dataset DepMap CRISPR Gene Dependency
Set type: cell line
Association: gene-cell line associations by sensitivity of cell line to gene knockdown
Measurement: relative cell proliferation

Genes (490):
IGSF11, AKT3, FKBP4, NFATC2, MAML2, CLDN5, LEF1, MTCL2, ARK2N, BSX, ZFAND6, PANX3, MITF, TXNL1, TBX2, FBXO28, OR51Q1, BET1L, BRSK2, FAM8A1, ADIPOR1, MAP2K2, GNB2, ZNF436, CDON,
NHLH2, PIK3CB, DUSP4, CD101, TXNDC17, SIGMAR1, KIFAP3, SLC15A4, H2BC10, TUSC3, CEP68, HTR7, SAMD4A, CCDC178, BACH1, TARBP1, ACTA1, IGSF21, ZKSCAN1, ZNF384, MRFAP1, JMJD4, SCARF2, FAF1, KIF26B,
FAM168B, ELFN2, MORC2, SLC35F3, GATA5, CCS, SETD3, H1-5, MEF2C, PDS5B, CTXN3, ZNF654, FSTL5, SPATA2, LGALS7, TRABD, EHMT1, BRAF, PCOLCE, SUPT7L, ERP29, MRPL1, PVRIG, TMUB2, NCK2,
SMCHD1, GALNT2, CGREF1, GTF2H5, CHIA, HOXD9, LRRC34, FAM219A, VSIG2, BCOR, KCNT1, ECRG4, GDF11, STOML2, TBC1D16, RBMS1, MICALL1, FUT4, ADCY6, GOLGA4, TMEM139, BBOF1, NEO1, WIZ, TRIM7,
GADD45B, NOL3, UBQLN3, SSH3, SVOPL, MT1H, ASCL4, SOX5, GPR158, HMGN4, MMAB, C22orf15, PTGFRN, MKI67, APEX1, KIF26A, CRYBB3, TFR2, KIF1C, COL10A1, SOX10, COL17A1, FAM181B, ZDHHC16, PPME1,
SLC22A15, PPP1R26, MAFK, PHYHD1, TUBA3C, BRD1, PYCR2, FETUB, H2BC14, PGBD1, CRTC2, TRMT1L, TMEM14B, MAPK1, NBEAL1, FCN2, NEK6, LANCL1, TMEM141, OR10G9, C22orf23, C22orf42, UQCC2, ZNF513, LRRC17,
SLC67A2, MT1HL1, OR7G3, CPT2, ANO8, HOXD13, OTUD1, MAP1LC3C, MISP, RAMP2, SMIM10, CPA4, RPS6KA3, LRRC3, DOCK7, TPM2, DRC1, CST5, TSPEAR, TFAP2C, MSRB3, CATSPERQ, SPSB1, EGLN1, TECTA,
CAMK1, UQCC1, TRPV1, FAM222A, RAPGEF2, TFAP2A, NAA40, PSTPIP1, OR6X1, PRSS33, SH3BP1, WASHC2A, KIF24, CDCA4, PIAS2, B3GAT1, OR4D5, KDM4E, RBFOX2, FIGLA, OR6B1, NOXO1, RPL22L1, CEP112, SLC13A1,
TMPPE, KCNG3, SENP1, GABRB2, RASA4B, BAZ2A, CCDC71, COXFA4L2, SH2D3A, SAP30, ANKRD54, NAT14, DNAJA2, KHSRP, TRIM77, MOV10, OR2V1, NDUFAF6, JHY, MORF4L1, PDGFA, SETD1B, ADPRS, STK40, CCDC74B,
OR8B4, TSC22D4, CHD1, CDK5R2, ERCC6L2, PTP4A2, MAP2K1, SLC35F6, TRAPPC9, RBPMS2, CD58, PKD2, MAML3, MED23, BOLA1, METAP1D, MBLAC1, H3C1, H2BC1, GALT, ADAMTSL2, UQCC3, PLAC8, SPSB4, COL23A1,
UBE2G2, CCDC117, KLK9, MAGEA11, CUEDC2, SLC31A1, WDR47, MED13L, LYPD6B, ZEB2, SPEN, DCAKD, ARHGEF5, ACD, CLNK, FOXRED1, PBX3, INAFM1, TMEM140, HEXD, CSHL1, SACS, SERP2, MAPKAP1, SREK1,
GPATCH2, CDYL, CTBS, TRIM17, KIF20B, KRTAP4-8, SLC2A6, FHIP2B, PPTC7, PHLPP1, KRT14, SUSD4, COP1, PPARGC1A, ZNF697, MRPL30, CCNT2, NR1H4, CSRNP1, TYMP, EHHADH, ABCB10, MPV17L, HOXC12, MRPL44,
TINAGL1, TAF4B, EPM2A, RING1, C1QTNF9B, ZNF35, RABL6, DAZAP1, BMP6, PDE4B, TMEM200B, HLA-DOA, GIT2, CEL, GGA2, PPM1G, DIRAS3, TSPAN2, DET1, KDSR, CEP43, ALDH3A2, FAM53B, CCL19, EMC2,
STKLD1, OR2B6, YPEL3, CCDC88C, LCMT1, SOX9, COX19, OR9A4, FASTK, RCN1, TMPO, SCYL3, TRIM28, ZMYND8, CEP350, PPP2R2A, FGF3, ABCB6, FKBP8, PPIH, MRM3, KCNA10, PKHD1L1, ZNF622, KAT7,
ADRM1, ESRRA, MPPED1, MBD2, EMID1, ZNF646, TMEM63A, SPATA45, IRAK2, TRIM72, TADA1, SLIRP, RAI14, PPP4R4, HEATR3, UCN2, PRICKLE3, ERO1B, CRTC3, TRAK1, SLC6A17, CCDC183, GBGT1, GLB1L, CLEC18A,
MZT2B, PI4K2A, CRB2, DERL2, ZBTB40, CAPS2, LRRC14, GUCA2A, FAM219B, FEV, FAM168A, EMX2, ILRUN, FBXL12, AKIRIN1, KLHL11, ELOA, HOXC9, DHX34, ZBED11, FRMD5, SLA, SH2D5, SLC2A14, PRAMEF14,
ADNP, KIF2C, TRIM15, SP3, ITPR3, PRR5, NOA1, CD70, AOC3, TGM7, KALRN, TADA2B, SYNCRIP, FLVCR2, REXO4, FASN, CYB5R5, TRIM45, ETV5, PITRM1, KLF10, DLEC1, TMEM185B, SPATC1, RILPL1,
ZBTB7A, ELAVL1, TNNT2, DYRK1A, PRAM1, XRCC4, PIWIL4, TAF5L, COMMD5, MAMLD1, VKORC1L1, C19orf73, MRPL42, CHCHD5, DMBX1, KRT4, PMVK, BOD1, TTYH2, FOXN4, BCL2L12, MKRN1, ANKHD1, RICTOR, POMGNT2,
ING4, RHOT1, NME6, NOAZFP, CXCL5, HCAR1, DIS3L, DIAPH3, MAP3K6, FRG2C, TAF3, BICDL1, CD302, KCNN3, ZMYND11, BOLA3, MAP10, URGCP, MTERF3, FAHD2A, TRIM9, NR4A2, PRKCA, MRM2, SETX,
IL11RA, TFF3, WDFY2, NRAS, ZNF114, PCM1, H3-4, FGD4, ZNF417, MAP7, NDUFAF7, DNAJB5, HS3ST6, HPS1, GNA11

Gene set: WM2664
Melanoma cell line (Cancer Dependency Map)
Link: https://depmap.org/portal/cell_line/ACH-001239
